Gene list: positive regulation of apoptotic process
Species: Homo sapiens
Database: Harmonizome dataset GO Biological Process Annotations 2025
Description: Any process that activates or increases the frequency, rate or extent of cell death by apoptotic process. (Gene Ontology, GO_0043065)
Link: http://amigo.geneontology.org/amigo/term/GO:0043065
Set type: biological process
Association: gene-biological process associations from curated gene annotations
Measurement: association by literature curation

Genes (314):
CASP2, XBP1, STK17B, ING5, PDCD4, UBD, CFLAR, PRDM11, WNT10B, USP27X, C1QBP, FASN, RRP1B, DAPK1, ZBP1, KNG1, CD160, PDCD2, PRKCI, HTRA2, PNMA2, BMP2, GPER1, BCL2A1, FZD9,
ITGA6, PNMA5, SNCA, MTCH1, MTCH2, CTLA4, CASP8, CTSD, CLIP3, CSRNP3, BCL10, PCSK9, LATS2, MAP3K10, GPLD1, BMF, ZNF268, ATM, RNF122, CD40LG, GADD45G, CDK5, PRNP, DAB2IP, PHLDA3,
IAPP, BCLAF1, SCRIB, RHOB, NEUROD1, SAP18, SEPTIN4, BAK1, CASP6, CCAR1, LILRB1, NF1, HSPD1, RPS6, REST, SIRT2, BCL2L2, RBM5, ATF4, CASP3, DLC1, TFAP2B, CLU, TGFB1, NUPR1,
USP17L24, BID, CDKN2A, CTSH, TNFRSF10B, BACE1, EEF1E1, BIN1, ZNF622, TRIM39, CASP10, IL6, APAF1, ATF6, IFNB1, ANO6, WNT5A, CCL2, STK24, NLRC4, CASP4, BOK, E2F1, CCL3, LATS1,
CTNNB1, BTG1, F3, RYBP, PRMT2, DUSP6, HMGB1, MNDA, FLCN, TOP2A, CTNNBL1, SLC27A4, DDX20, PHB1, HOXA5, TRIM35, TMC8, EMILIN2, TNFRSF10A, CASP12, GSK3A, PTGIS, ARL6IP5, ING4, FOXO3,
BCL2L1, THBS1, STK4, CASP5, TNF, KCNMA1, PLCG1, GZMA, TNFRSF10C, ECSCR, TLE5, ADAMTSL4, QRICH1, HTRA4, ADIPOQ, RIPK1, MAP3K11, PPARG, FOXL2, OLFM1, AIFM1, TGFB2, BCL6, VDAC1, TRADD,
PANO1, MYBBP1A, BARD1, SFRP1, FOXO1, CARM1, PROC, ABL1, CRADD, IP6K2, TP53, FAF1, F2R, UBE2Z, PRPF38B, SCIN, AKR1C3, EMILIN1, PNMA3, GRN, TNFAIP8, GSK3B, BMP4, TNFSF10, TGFB3,
ECT2, ITPR1, PTRH2, CYP1B1, ACIN1, CD40, TRAF7, HRK, DKKL1, SQSTM1, DAPK3, BRMS1L, DNAJA1, TCTN3, FRZB, PHLDA1, NDUFA13, WT1, CCAR2, BNIP3L, BCL2L10, SPDEF, BNIP3, IFIT2, C3orf38,
BAD, IGFBP3, LGALS1, CDK5R1, CASP9, BCL2L11, PDCD6, APBB1, TPD52L1, GADD45B, RPS3, UNC13B, PYCARD, RARG, PTPRA, TSC22D1, TAF6, APP, MELK, PDCD5, IRF5, RASSF2, RPS6KA2, RACK1, PIP5KL1,
HSPA9, NLRP2B, GLMN, SFRP2, STPG1, DIABLO, DDX3X, CASP14, PAWR, SMPD1, BLID, ERCC3, SRPK2, KLF11, SLC6A4, SIAH1, UTP11, PMAIP1, DNAJA3, SLIT2, NANOS1, CALHM2, STK17A, CASP7, ITGB1,
CXCR3, FASLG, TFAP4, FOXA1, TP53BP2, BBC3, SPHK2, LOC102724428, ITGA4, FANK1, TGFBR1, BAX, GRAMD4, SAV1, PNMA1, NEURL1, HTRA1, SFRP4, MOAP1, DDIT3, JUN, DAPK2, TMEM196, GADD45A, SIRT1,
TNFRSF12A, NGFR, AIFM2, RNPS1, MAP3K20, MAPK8, PPID, SOX4, ARHGEF7, PLEKHN1, PIDD1, TFAP2A, SOD1, TP63, ANKRD1, PRR7, TFPT, MLLT11, TNFRSF8, HLA-G, JMY, BCL2, DCUN1D3, SLC48A1, EPHA7,
ZC3H12A, DNM2, MCL1, ACVR1C, DAND5, TGM2, OMA1, CIDEB, LGALS3, MAP3K5, ATG7, FAM162A, RGCC, FADD
